Organism: Mus musculus
Source: Alliance of Genome Resources curated wild-type expression
Aspect: anatomical structure

Genes expressed here (1):
- Fn1 (fibronectin 1): (TS13, immunohistochemistry) PMID:8306876

Structure: bulbus cordis rostral half endocardial tube
Identifier: EMAPA:16340
Parent terms: part of bulbus cordis rostral half; part of bulbus cordis endocardial tube
